# aldehyde-lyase activity

Organism: Homo sapiens
Source: Harmonizome dataset GO Molecular Function Annotations 2025
Set type: molecular function
Association: gene-molecular function associations from curated gene annotations
Measurement: association by literature curation

Catalysis of the cleavage of a C-C bond in a molecule containing a hydroxyl group and a carbonyl group to form two smaller molecules, each being an aldehyde or a ketone. (Gene Ontology, GO_0016832)

Genes (7):
SGPL1, ALDOB, KRTAP11-1, SHMT1, ALDOC, LOC112694756, DERA

Link: http://amigo.geneontology.org/amigo/term/GO:0016832
